Organism: Homo sapiens
Source: ChEA3 tissue library, breast
Content: genes co-expressed with the factor in samples of this tissue

Co-expressed genes (300):
CTD-2278B20.1, GP2, FAM86MP, TFF3, SALL4P7, CTD-2319I12.3, OR52X1P, POM121L12, RP11-281B1.2, RPL7AP69, AC138517.5, RP11-564C4.4, GAPDHP56, RP11-414H17.2, MTCO1P44, OR5B21, RP13-60P5.2, SRSF9P1, ATG4AP1, DEFB129, CTB-162E12.1, COX6CP5, RP11-325K19.6, RP13-238N7.2, BCRP6,
RARRES2P6, KCTD15, AP000593.6, HSPD1P15, RAX, MTND2P19, VN1R11P, RP11-111E14.2, RP11-565H13.3, NECAP1P1, UBALD2, RPA2P1, IGKV3-25, RP11-241M13.2, MTND1P27, ALG3P1, RP11-666A20.3, PRAMEF2, RP3-435K13.1, SIX6, BUD31P2, ZNF852, RP11-432N13.2, RP11-108N13.1, IGKV2-26,
NDUFS6P1, DEFB125, RP3-445O10.1, OR4A48P, CTB-78O21.1, PGBD4P4, DBIP1, RP1-232L24.1, RP11-40B20.1, MAS1LP2, SGO1P2, DUSP29, PSMD7P1, RP11-42O15.2, RP11-641C17.3, RP11-163O19.3, OCM, COX6CP1, RP11-638L3.2, TENT5A, AC007041.2, OR8G7P, PLA2G3, RP11-511B7.1, IFNA22P,
RP11-1021O19.2, GUSBP10, AL121657.4, RP11-688H10.1, MED28P4, RP11-313I2.13, MORF4L1P5, RP1-76C18.1, ERN1, ADAM7, RP11-646J21.7, RP11-175P19.2, RP11-57B24.2, AC245015.1, RPS3AP30, ZNF705A, OR1N1, C6orf118, HOXA3, RPL21P103, SETP22, KLF1, API5P2, A4GNT, RP11-768G7.1,
KRTAP1-1, RP4-791K14.2, PRTG, LCMT1, RP11-212J19.1, RPL32P33, MTCO3P42, SAMM50P1, IGKV2D-26, RPS26P5, OR7E26P, MIOX, KYNUP3, RPL29P22, RP11-497J7.2, GUSBP6, IGKV3D-25, SNRPGP14, NELL1, PGAM1P13, MRPS5P4, LINC02914, OOSP1P1, VPS35L, TIMD4,
AC104306.4, OR8H1, KRT25, HNRNPA3P3, RP11-665C16.1, SEPHS1P4, KRT18P46, FAM201B, PSMA6P4, SPATA31D3, AC017079.3, RP11-19H6.1, PBOV1, LRRC71, TEDDM1, AC007386.3, MYCLP1, RPL22P18, AKAIN1, RP11-386B13.1, RP11-8P13.1, REXO1L5P, AC013474.4, RP11-1148O4.1, MC2R,
DNAJA4, RP11-310A13.2, IPO8P1, RP11-404F10.6, CTC-448F2.6, UBBP2, PPP1R3A, ELOCP19, ADAM20P2, FAM86B1, PRAMEF1, SPACA5B, TRBV6-6, MEPE, FAM13A, RP11-274B18.3, TFF2, RP11-215D10.1, NDUFAF4P3, RP4-654C18.1, AC007875.2, SIGLEC21P, PRAMEF14, GS1-259H13.7, AC090453.1,
CFAP100, NDUFB4P6, CELA3A, KCNJ5-AS1, TRAV21, AC133644.3, CYP4F35P, ZNF839, UBA7, TRIM42, RP11-641C17.1, REC114, TBC1D10A, MARK3P1, PDE4DIPP1, RP11-145E5.5, OR4A47, RP11-157D18.2, CTD-2262B20.1, LINC03042, LCE1C, THAP12P6, UGT2B25P, OR2V1, TINAG,
B4GALT7, RP11-122C5.2, ZNF622, THNSL1, OR52M2P, TUSC2, CFAP20DC, TEKT3, RP1-249H1.3, NUBPL, PCDHGA4, OR4A9P, RP11-262H14.5, CHRNA2, DRG1, RP11-313I2.5, CTXN2, IGLL1, RP11-459D22.1, SPANXN2, RP11-511H9.3, BEND7, KRT8P40, RP11-241F15.5, RP11-793H13.12,
SLC14A2, OR4C4P, SLC25A1P4, AC109631.1, SLC25A52, OR8S1, KCNH7, BMP15, RP11-603B24.6, RP11-432M8.8, AP1B1P2, OTOR, RPL34P26, ZNF165, TRIM77, DCTN2, PLEKHG7, KCNA3, GRID2IP, RP11-613M10.9, CTD-2647E9.1, SAP18, BRI3BPP1, RP4-743O11.1, RP11-514O12.4,
RP11-350D17.3, POU1F1, AC004066.2, ST8SIA5, RP11-261B23.2, DAND5, RP11-420K14.6, RP11-522B15.6, PARP8, RPL30P4, CHMP1B, IGLL3P, TRGV1, AC005300.5, TSPYL3, TIMM44, OR51H1, CDK8, RPL37P6, PSAT1P2, KYNUP1, SPACA5, TMED4, STK32A, STX1B,
RP11-1396O13.13, RP6-127F18.2, GPR65, LETM1, CNBD2, RP4-581F12.1, OR4F17, NIFK, RP11-119H12.1, CEACAM6, OLAH, OR4N1P, PSCA, RP11-133K1.1, AC118758.1, ZG16, EIF5AP2, RP11-54C4.2, KANSL1L, CDX4, ASB1, RP11-155G15.3, SLC19A4P, FHAD1, SPATA31D4

Transcription factor: FOXR1 (forkhead box R1)
